Organism: Rattus norvegicus
Source: Rat Genome Database disease ontology annotations
Evidence codes: ISO sequence orthology

Genes annotated directly (3):
- Il13 (interleukin 13): severity, ISO PMID:22805723
- RT1-Ha (RT1 class II, locus Ha): ISO PMID:8854084
- RT1-Ba (RT1 class II, locus Ba): susceptibility, ISO PMID:22117902

Further genes annotated to more specific terms (2):
- Tlr4 (toll-like receptor 4)
- Il1r1 (interleukin 1 receptor type 1)

Disease: onchocerciasis
A filariasis that involves parasitic infection caused by the nematode Onchocerca volvulus, which is transmitted to humans through the bite of a blackfly of the genus Simulium. The worms spread throughout the body and, when they die, cause intense itching and a strong immune system response that can destroy nearby tissue. The symptoms include pruritus, dermatitis, blindness, onchocercomata (subcutaneous nodules), and lymphadenopathy.
Identifier: DOID:11678
Synonyms: infection by Onchocerca volvulus; Onchocerca volvulus infection; Onchocerciases; volvulosis
Parent terms: is a filariasis; is a Parasitic Skin Diseases
Child terms with annotated genes: Ocular Onchocerciasis (2)
